Organism: Homo sapiens
Source: miEAA, GO Annotations indirect mature

microRNAs (678):
hsa-let-7a-2-3p, hsa-let-7a-5p, hsa-let-7b-5p, hsa-let-7c-3p, hsa-let-7c-5p, hsa-let-7d-5p, hsa-let-7e-5p, hsa-let-7f-5p, hsa-let-7g-3p, hsa-let-7g-5p, hsa-let-7i-5p, hsa-miR-100-5p, hsa-miR-101-3p, hsa-miR-101-5p, hsa-miR-106a-5p, hsa-miR-106b-5p, hsa-miR-107, hsa-miR-10a-5p, hsa-miR-1183, hsa-miR-1203, hsa-miR-1208, hsa-miR-122-5p, hsa-miR-1226-3p, hsa-miR-1227-3p, hsa-miR-1227-5p,
hsa-miR-1233-5p, hsa-miR-1234-3p, hsa-miR-1237-5p, hsa-miR-124-3p, hsa-miR-1247-3p, hsa-miR-1249-5p, hsa-miR-1255b-2-3p, hsa-miR-126-3p, hsa-miR-126-5p, hsa-miR-1261, hsa-miR-1270, hsa-miR-1273h-5p, hsa-miR-1277-5p, hsa-miR-1279, hsa-miR-128-1-5p, hsa-miR-128-2-5p, hsa-miR-128-3p, hsa-miR-1285-3p, hsa-miR-1287-5p, hsa-miR-129-5p, hsa-miR-1290, hsa-miR-1297, hsa-miR-1301-3p, hsa-miR-1303, hsa-miR-1304-3p,
hsa-miR-1306-5p, hsa-miR-1307-3p, hsa-miR-130a-3p, hsa-miR-130b-3p, hsa-miR-130b-5p, hsa-miR-132-3p, hsa-miR-1324, hsa-miR-133a-5p, hsa-miR-134-5p, hsa-miR-1343-5p, hsa-miR-135a-5p, hsa-miR-137-3p, hsa-miR-138-1-3p, hsa-miR-138-5p, hsa-miR-139-3p, hsa-miR-141-3p, hsa-miR-142-3p, hsa-miR-145-3p, hsa-miR-1468-3p, hsa-miR-146b-3p, hsa-miR-147a, hsa-miR-148b-3p, hsa-miR-149-3p, hsa-miR-150-5p, hsa-miR-152-3p,
hsa-miR-153-3p, hsa-miR-155-5p, hsa-miR-15a-5p, hsa-miR-15b-5p, hsa-miR-16-2-3p, hsa-miR-16-5p, hsa-miR-17-5p, hsa-miR-181a-5p, hsa-miR-181b-5p, hsa-miR-181c-5p, hsa-miR-181d-3p, hsa-miR-181d-5p, hsa-miR-182-5p, hsa-miR-1827, hsa-miR-185-5p, hsa-miR-186-3p, hsa-miR-18a-3p, hsa-miR-18a-5p, hsa-miR-18b-5p, hsa-miR-1908-5p, hsa-miR-190a-3p, hsa-miR-1910-3p, hsa-miR-1910-5p, hsa-miR-1913, hsa-miR-1914-5p,
hsa-miR-192-5p, hsa-miR-193a-3p, hsa-miR-193b-3p, hsa-miR-194-3p, hsa-miR-195-3p, hsa-miR-195-5p, hsa-miR-196a-3p, hsa-miR-196a-5p, hsa-miR-197-3p, hsa-miR-1976, hsa-miR-19a-3p, hsa-miR-19b-3p, hsa-miR-202-3p, hsa-miR-203a-3p, hsa-miR-203b-3p, hsa-miR-205-3p, hsa-miR-205-5p, hsa-miR-2053, hsa-miR-20a-3p, hsa-miR-20a-5p, hsa-miR-20b-3p, hsa-miR-20b-5p, hsa-miR-21-5p, hsa-miR-210-5p, hsa-miR-211-3p,
hsa-miR-2113, hsa-miR-215-5p, hsa-miR-216a-3p, hsa-miR-217-5p, hsa-miR-218-5p, hsa-miR-219a-1-3p, hsa-miR-219b-3p, hsa-miR-221-3p, hsa-miR-223-3p, hsa-miR-2355-3p, hsa-miR-2355-5p, hsa-miR-23b-3p, hsa-miR-24-3p, hsa-miR-2467-3p, hsa-miR-2467-5p, hsa-miR-25-3p, hsa-miR-26a-5p, hsa-miR-26b-5p, hsa-miR-27a-3p, hsa-miR-27b-3p, hsa-miR-299-3p, hsa-miR-29a-3p, hsa-miR-29a-5p, hsa-miR-29b-3p, hsa-miR-29c-3p,
hsa-miR-301a-3p, hsa-miR-301b-3p, hsa-miR-302b-3p, hsa-miR-302b-5p, hsa-miR-302d-5p, hsa-miR-302f, hsa-miR-3064-5p, hsa-miR-30a-5p, hsa-miR-30b-3p, hsa-miR-30b-5p, hsa-miR-30c-5p, hsa-miR-30d-5p, hsa-miR-30e-5p, hsa-miR-3118, hsa-miR-3122, hsa-miR-3129-3p, hsa-miR-3133, hsa-miR-3135b, hsa-miR-3136-3p, hsa-miR-3141, hsa-miR-3144-3p, hsa-miR-3149, hsa-miR-3150a-3p, hsa-miR-3153, hsa-miR-3157-5p,
hsa-miR-3158-5p, hsa-miR-3160-3p, hsa-miR-3162-3p, hsa-miR-3163, hsa-miR-3173-5p, hsa-miR-3174, hsa-miR-3175, hsa-miR-3180, hsa-miR-3180-3p, hsa-miR-3187-5p, hsa-miR-3192-5p, hsa-miR-3196, hsa-miR-3199, hsa-miR-32-5p, hsa-miR-320a-3p, hsa-miR-323a-3p, hsa-miR-324-3p, hsa-miR-328-3p, hsa-miR-329-3p, hsa-miR-329-5p, hsa-miR-330-3p, hsa-miR-331-3p, hsa-miR-335-3p, hsa-miR-338-5p, hsa-miR-33b-3p,
hsa-miR-340-5p, hsa-miR-342-3p, hsa-miR-34a-5p, hsa-miR-34b-3p, hsa-miR-3529-3p, hsa-miR-3606-3p, hsa-miR-361-5p, hsa-miR-3612, hsa-miR-3613-3p, hsa-miR-3614-3p, hsa-miR-3614-5p, hsa-miR-3618, hsa-miR-362-3p, hsa-miR-3622a-5p, hsa-miR-3622b-5p, hsa-miR-363-3p, hsa-miR-3651, hsa-miR-365a-5p, hsa-miR-365b-5p, hsa-miR-3660, hsa-miR-3663-3p, hsa-miR-3666, hsa-miR-367-3p, hsa-miR-3675-5p, hsa-miR-3678-3p,
hsa-miR-3679-3p, hsa-miR-3680-3p, hsa-miR-3680-5p, hsa-miR-3681-3p, hsa-miR-3689a-3p, hsa-miR-3689b-3p, hsa-miR-3689c, hsa-miR-3689d, hsa-miR-3691-3p, hsa-miR-371a-5p, hsa-miR-371b-3p, hsa-miR-371b-5p, hsa-miR-372-5p, hsa-miR-373-5p, hsa-miR-374a-5p, hsa-miR-374b-3p, hsa-miR-376c-3p, hsa-miR-377-3p, hsa-miR-377-5p, hsa-miR-378a-5p, hsa-miR-382-5p, hsa-miR-383-3p, hsa-miR-383-5p, hsa-miR-3913-5p, hsa-miR-3919,
hsa-miR-3927-3p, hsa-miR-3928-5p, hsa-miR-3929, hsa-miR-3940-5p, hsa-miR-3941, hsa-miR-3942-3p, hsa-miR-3942-5p, hsa-miR-3973, hsa-miR-410-3p, hsa-miR-411-5p, hsa-miR-412-3p, hsa-miR-421, hsa-miR-423-5p, hsa-miR-424-5p, hsa-miR-4252, hsa-miR-4254, hsa-miR-4256, hsa-miR-4257, hsa-miR-4259, hsa-miR-4262, hsa-miR-4264, hsa-miR-4279, hsa-miR-4282, hsa-miR-4283, hsa-miR-4284,
hsa-miR-4295, hsa-miR-4303, hsa-miR-4307, hsa-miR-432-5p, hsa-miR-4325, hsa-miR-4423-3p, hsa-miR-4423-5p, hsa-miR-4425, hsa-miR-4433a-3p, hsa-miR-4433b-3p, hsa-miR-4438, hsa-miR-4443, hsa-miR-4446-3p, hsa-miR-4447, hsa-miR-4451, hsa-miR-4454, hsa-miR-4458, hsa-miR-4465, hsa-miR-4467, hsa-miR-4472, hsa-miR-4477a, hsa-miR-4478, hsa-miR-4487, hsa-miR-4488, hsa-miR-4493,
hsa-miR-449b-3p, hsa-miR-4500, hsa-miR-4503, hsa-miR-4504, hsa-miR-450a-1-3p, hsa-miR-450b-3p, hsa-miR-450b-5p, hsa-miR-452-5p, hsa-miR-4524a-5p, hsa-miR-4524b-5p, hsa-miR-4526, hsa-miR-4531, hsa-miR-4537, hsa-miR-454-3p, hsa-miR-455-3p, hsa-miR-4635, hsa-miR-4638-5p, hsa-miR-4640-5p, hsa-miR-4648, hsa-miR-4649-3p, hsa-miR-4652-3p, hsa-miR-4652-5p, hsa-miR-4654, hsa-miR-466, hsa-miR-4668-3p,
hsa-miR-4668-5p, hsa-miR-4672, hsa-miR-4676-3p, hsa-miR-4682, hsa-miR-4685-5p, hsa-miR-4695-3p, hsa-miR-4695-5p, hsa-miR-4697-5p, hsa-miR-4698, hsa-miR-4703-5p, hsa-miR-4706, hsa-miR-4710, hsa-miR-4711-3p, hsa-miR-4715-3p, hsa-miR-4722-3p, hsa-miR-4722-5p, hsa-miR-4726-5p, hsa-miR-4728-5p, hsa-miR-4729, hsa-miR-4731-3p, hsa-miR-4733-3p, hsa-miR-4735-3p, hsa-miR-4738-5p, hsa-miR-4740-3p, hsa-miR-4742-3p,
hsa-miR-4743-3p, hsa-miR-4747-3p, hsa-miR-4747-5p, hsa-miR-4749-3p, hsa-miR-4749-5p, hsa-miR-4756-3p, hsa-miR-4760-3p, hsa-miR-4761-5p, hsa-miR-4762-3p, hsa-miR-4763-5p, hsa-miR-4767, hsa-miR-4768-3p, hsa-miR-4769-5p, hsa-miR-4772-3p, hsa-miR-4774-5p, hsa-miR-4777-5p, hsa-miR-4781-3p, hsa-miR-4781-5p, hsa-miR-4786-3p, hsa-miR-4789-3p, hsa-miR-4789-5p, hsa-miR-4793-3p, hsa-miR-4795-5p, hsa-miR-4801, hsa-miR-4803,
hsa-miR-483-5p, hsa-miR-484, hsa-miR-485-5p, hsa-miR-488-3p, hsa-miR-490-3p, hsa-miR-490-5p, hsa-miR-493-3p, hsa-miR-493-5p, hsa-miR-495-3p, hsa-miR-495-5p, hsa-miR-496, hsa-miR-497-5p, hsa-miR-4999-3p, hsa-miR-5000-5p, hsa-miR-5003-3p, hsa-miR-5003-5p, hsa-miR-5004-3p, hsa-miR-5007-3p, hsa-miR-5009-3p, hsa-miR-500a-5p, hsa-miR-501-5p, hsa-miR-5010-3p, hsa-miR-503-5p, hsa-miR-504-3p, hsa-miR-505-3p,
hsa-miR-507, hsa-miR-508-5p, hsa-miR-5089-3p, hsa-miR-5089-5p, hsa-miR-5093, hsa-miR-510-3p, hsa-miR-510-5p, hsa-miR-5100, hsa-miR-512-5p, hsa-miR-513a-5p, hsa-miR-513b-3p, hsa-miR-515-3p, hsa-miR-5186, hsa-miR-5189-5p, hsa-miR-518a-5p, hsa-miR-518d-5p, hsa-miR-518e-5p, hsa-miR-518f-5p, hsa-miR-5195-5p, hsa-miR-5196-5p, hsa-miR-5197-5p, hsa-miR-519a-3p, hsa-miR-519a-5p, hsa-miR-519b-3p, hsa-miR-519b-5p,
hsa-miR-519c-3p, hsa-miR-519c-5p, hsa-miR-519d-3p, hsa-miR-519e-3p, hsa-miR-520c-5p, hsa-miR-520g-3p, hsa-miR-520g-5p, hsa-miR-520h, hsa-miR-522-5p, hsa-miR-523-5p, hsa-miR-526a-5p, hsa-miR-526b-5p, hsa-miR-527, hsa-miR-541-5p, hsa-miR-542-3p, hsa-miR-543, hsa-miR-545-3p, hsa-miR-548a-3p, hsa-miR-548a-5p, hsa-miR-548ab, hsa-miR-548ac, hsa-miR-548ad-5p, hsa-miR-548ae-5p, hsa-miR-548aj-5p, hsa-miR-548ak,
hsa-miR-548am-5p, hsa-miR-548an, hsa-miR-548ap-5p, hsa-miR-548aq-5p, hsa-miR-548ar-3p, hsa-miR-548ar-5p, hsa-miR-548as-5p, hsa-miR-548at-3p, hsa-miR-548at-5p, hsa-miR-548au-5p, hsa-miR-548av-5p, hsa-miR-548aw, hsa-miR-548ay-3p, hsa-miR-548ay-5p, hsa-miR-548az-3p, hsa-miR-548az-5p, hsa-miR-548b-5p, hsa-miR-548bb-5p, hsa-miR-548c-5p, hsa-miR-548d-5p, hsa-miR-548e-3p, hsa-miR-548f-3p, hsa-miR-548f-5p, hsa-miR-548g-5p, hsa-miR-548h-5p,
hsa-miR-548i, hsa-miR-548j-5p, hsa-miR-548k, hsa-miR-548n, hsa-miR-548o-5p, hsa-miR-548p, hsa-miR-548q, hsa-miR-548t-5p, hsa-miR-548w, hsa-miR-548x-5p, hsa-miR-548y, hsa-miR-550b-2-5p, hsa-miR-552-5p, hsa-miR-557, hsa-miR-5571-5p, hsa-miR-558, hsa-miR-5582-3p, hsa-miR-5582-5p, hsa-miR-5583-5p, hsa-miR-5584-5p, hsa-miR-5585-3p, hsa-miR-5589-3p, hsa-miR-559, hsa-miR-5682, hsa-miR-5683,
hsa-miR-5688, hsa-miR-5690, hsa-miR-5692a, hsa-miR-5694, hsa-miR-5695, hsa-miR-5696, hsa-miR-5697, hsa-miR-570-3p, hsa-miR-571, hsa-miR-572, hsa-miR-574-5p, hsa-miR-576-3p, hsa-miR-579-3p, hsa-miR-580-3p, hsa-miR-585-5p, hsa-miR-587, hsa-miR-589-3p, hsa-miR-595, hsa-miR-603, hsa-miR-607, hsa-miR-6073, hsa-miR-6074, hsa-miR-6083, hsa-miR-6086, hsa-miR-6090,
hsa-miR-612, hsa-miR-6125, hsa-miR-6131, hsa-miR-615-3p, hsa-miR-616-5p, hsa-miR-619-3p, hsa-miR-620, hsa-miR-627-3p, hsa-miR-636, hsa-miR-646, hsa-miR-6499-3p, hsa-miR-650, hsa-miR-6500-3p, hsa-miR-6501-3p, hsa-miR-6501-5p, hsa-miR-6504-3p, hsa-miR-6504-5p, hsa-miR-6507-3p, hsa-miR-6507-5p, hsa-miR-6508-3p, hsa-miR-6510-3p, hsa-miR-6511a-5p, hsa-miR-6512-3p, hsa-miR-6513-5p, hsa-miR-6515-5p,
hsa-miR-6516-5p, hsa-miR-652-5p, hsa-miR-654-3p, hsa-miR-661, hsa-miR-663a, hsa-miR-664b-3p, hsa-miR-665, hsa-miR-6719-3p, hsa-miR-6720-3p, hsa-miR-6720-5p, hsa-miR-6727-3p, hsa-miR-6728-5p, hsa-miR-6730-3p, hsa-miR-6733-5p, hsa-miR-6736-3p, hsa-miR-6739-5p, hsa-miR-6741-3p, hsa-miR-6746-5p, hsa-miR-6747-3p, hsa-miR-6748-5p, hsa-miR-6751-5p, hsa-miR-6752-3p, hsa-miR-6752-5p, hsa-miR-6756-5p, hsa-miR-6759-3p,
hsa-miR-676-3p, hsa-miR-6762-5p, hsa-miR-6763-5p, hsa-miR-6766-5p, hsa-miR-6769a-5p, hsa-miR-6769b-5p, hsa-miR-6771-5p, hsa-miR-6778-3p, hsa-miR-6778-5p, hsa-miR-6779-5p, hsa-miR-6780a-5p, hsa-miR-6785-5p, hsa-miR-6787-3p, hsa-miR-6787-5p, hsa-miR-6792-5p, hsa-miR-6797-5p, hsa-miR-6798-5p, hsa-miR-6799-3p, hsa-miR-6799-5p, hsa-miR-6801-5p, hsa-miR-6803-5p, hsa-miR-6804-5p, hsa-miR-6805-5p, hsa-miR-6806-3p, hsa-miR-6807-3p,
hsa-miR-6807-5p, hsa-miR-6808-5p, hsa-miR-6816-5p, hsa-miR-6818-5p, hsa-miR-6821-5p, hsa-miR-6825-5p, hsa-miR-6826-5p, hsa-miR-6829-5p, hsa-miR-6831-5p, hsa-miR-6832-3p, hsa-miR-6832-5p, hsa-miR-6835-5p, hsa-miR-6837-5p, hsa-miR-6838-5p, hsa-miR-6840-3p, hsa-miR-6842-5p, hsa-miR-6845-5p, hsa-miR-6846-5p, hsa-miR-6848-5p, hsa-miR-6851-5p, hsa-miR-6860, hsa-miR-6867-5p, hsa-miR-6872-3p, hsa-miR-6883-5p, hsa-miR-6884-5p,
hsa-miR-6888-3p, hsa-miR-6888-5p, hsa-miR-6890-3p, hsa-miR-6893-5p, hsa-miR-7-1-3p, hsa-miR-7-2-3p, hsa-miR-7106-5p, hsa-miR-7107-5p, hsa-miR-7110-5p, hsa-miR-7113-5p, hsa-miR-7151-3p, hsa-miR-7153-3p, hsa-miR-7155-3p, hsa-miR-7158-3p, hsa-miR-7160-5p, hsa-miR-7162-3p, hsa-miR-744-3p, hsa-miR-7515, hsa-miR-766-3p, hsa-miR-767-5p, hsa-miR-769-3p, hsa-miR-7703, hsa-miR-7845-5p, hsa-miR-7847-3p, hsa-miR-7851-3p,
hsa-miR-7854-3p, hsa-miR-7855-5p, hsa-miR-7976, hsa-miR-7977, hsa-miR-8052, hsa-miR-8054, hsa-miR-8063, hsa-miR-8066, hsa-miR-8068, hsa-miR-8070, hsa-miR-8084, hsa-miR-8485, hsa-miR-874-3p, hsa-miR-887-5p, hsa-miR-892c-3p, hsa-miR-9-3p, hsa-miR-921, hsa-miR-92a-2-5p, hsa-miR-92a-3p, hsa-miR-92b-3p, hsa-miR-93-5p, hsa-miR-934, hsa-miR-939-3p, hsa-miR-939-5p, hsa-miR-940,
hsa-miR-943, hsa-miR-98-5p, hsa-miR-99b-5p

microRNA set: DNA damage checkpoint signaling (GO:0000077)
